# recurrent hypersomnia

Organism: Saccharomyces cerevisiae S288C
Source: Alliance of Genome Resources disease annotations
Evidence codes: IEA electronic annotation

A sleep disorder that involves recurring bouts of excessive amounts of sleepiness.

Associated genes (2):
- EKI1 (bifunctional choline kinase/ethanolamine kinase EKI1): implicated via orthology, IEA based on CHKB (Hsa)
- CKI1 (bifunctional choline kinase/ethanolamine kinase CKI1): implicated via orthology, IEA based on CHKB (Hsa)

Identifier: DOID:8619
Synonyms: disorders of excessive somnolence; DOES (Disorders of Excessive Somnolence); Excessive Somnolence Disorder; excessive somnolence disorders; Hypersomnia; Hypersomnias
Parent terms: is a Intrinsic Sleep Disorders
Child terms with annotated genes: narcolepsy (2)
